microRNA set: NONMMUG006530
Species: Mus musculus
Database: miEAA, NPInter mature

microRNAs (2):
mmu-miR-370-3p mmu-miR-670-3p
